Organism: Drosophila melanogaster
Source: Alliance of Genome Resources curated wild-type expression
Further genes annotated only to more specific terms: 1741

Genes expressed here (1):
- LIMK1 (LIM domain kinase 1): (adult stage, immunohistochemistry)

Structure: visual system
An anatomical system consisting of all of the anatomical entities that function in some part of the sensory perception of light.
Identifier: FBbt:00047735
Parent terms: is a sensory system
Child terms with annotated genes: optic glomerulus (1); adult optic lobe (436); photoreceptor (415); visual system neuron (1477)
